# RNF139

Organism: Homo sapiens
Source: miEAA, miRTarBase mature

microRNAs (3):
- hsa-miR-27b-3p
- hsa-miR-27a-3p
- hsa-miR-423-5p
